# meperidine

Organism: Homo sapiens
Source: DSigDB
Evidence: text mining of abstracts

Genes named with it (2):
- ARSA (arylsulfatase A): PMID 21786525, 22654979, 21991731, 22986318, 24660150, 23664773
- CDT1 (chromatin licensing and DNA replication factor 1): PMID 20813675, 20813675, 24915880, 24915880, 21050174, 21050174
